Organism: Homo sapiens
Source: Alliance of Genome Resources disease annotations
Evidence codes: IAGP association of genotype and phenotype

Associated genes (1):
- CR2 (complement C3d receptor 2): implicated, IAGP

Disease: common variable immunodeficiency 7
A common variable immunodeficiency that has material basis in compound heterozygous mutation in the CD21 gene (CR2) on chromosome 1q32.
Identifier: DOID:0081150
Synonyms: CVID7
Parent terms: is a autosomal recessive disease; is a common variable immunodeficiency
